Organism: Homo sapiens
Source: Enrichr library PFOCR Pathways 2023
Set type: genes read from a pathway figure of a published paper
Resource: https://pfocr.wikipathways.org/

Genes (11):
- TIMP2 (TIMP metallopeptidase inhibitor 2)
- TIMP1 (TIMP metallopeptidase inhibitor 1)
- CDK4 (cyclin dependent kinase 4)
- TP53 (tumor protein p53)
- CDK1 (cyclin dependent kinase 1)
- BAD (BCL2 associated agonist of cell death)
- TYR (tyrosinase)
- STAT3 (signal transducer and activator of transcription 3)
- BAX (BCL2 associated X, apoptosis regulator)
- MMP2 (matrix metallopeptidase 2)
- MMP9 (matrix metallopeptidase 9)

Set: PMC8059100 F8
Study: PMC8059100
